RIT1 (Homo sapiens): relations recorded in curated interaction databases

RIT1 interacts with ACTL6B (BioGRID) [PMID 33961781]; AFDN (IntAct/BioGRID) [PMID 10545207]; AP2A1 (IntAct) [PMID 16169070]; ASB4 (BioGRID) [PMID 17636018]; CAMKV (IntAct/BioGRID) [PMID 28514442, 33961781]; CDC42 (IntAct) [PMID 29734338]; DLST (IntAct/BioGRID) [PMID 30021884]; GRB2 (IntAct) [PMID 17474147]; IFRD1 (IntAct) [PMID 16169070]; KLHL12 (BioGRID) [PMID 18303015]; LRIF1 (BioGRID) [PMID 16169070]; LRRK2 (IntAct/BioGRID) [PMID 29513927]; LZTR1 (IntAct/BioGRID) [PMID 28514442, 30872527, 33961781]; MAD2L1BP (IntAct/BioGRID) [PMID 28514442, 33961781]; NF2 (BioGRID) [PMID 18332868]; PAK1 (IntAct) [PMID 29734338]; PTN (IntAct/BioGRID) [PMID 16169070]; RAC1 (IntAct) [PMID 29734338]; RALGDS (IntAct/BioGRID) [PMID 10545207]; RGL1 (IntAct) [PMID 10545207]; RGL3 (IntAct/BioGRID) [PMID 32296183]; RIF1 (IntAct) [PMID 16169070]; RIT2 (IntAct/BioGRID) [PMID 28514442, 33961781]; RLF (IntAct/BioGRID) [PMID 10545207]; SMAD2 (BIND) [PMID 15761153].
RIT1 interacts with SMAD3 (BIND) [PMID 15761153]; SMURF1 (BIND) [PMID 15761153]; SRPK2 (IntAct/BioGRID) [PMID 23602568]; TMEM182 (BioGRID) [PMID 33961781]; VHL (BioGRID) [PMID 19030229]; YAF2 (BioGRID) [PMID 33961781].